Organism: Homo sapiens
Source: Harmonizome dataset GO Cellular Component Annotations 2015
Set type: cellular component

Genes (11):
- PRKCI (protein kinase C iota)
- MPDZ (multiple PDZ domain crumbs cell polarity complex component)
- SIRT2 (sirtuin 2)
- MAG (myelin associated glycoprotein)
- JAM3 (junctional adhesion molecule 3)
- PTEN (phosphatase and tensin homolog)
- CDH1 (cadherin 1)
- ANXA2 (annexin A2)
- PALS1 (protein associated with LIN7 1, MAGUK p55 family member)
- MARVELD2 (MARVEL domain containing 2)
- NCMAP (non-compact myelin associated protein)

Gene list: schmidt-lanterman incisure
Regions within compact myelin in which the cytoplasmic faces of the enveloping myelin sheath are not tightly juxtaposed, and include cytoplasm from the cell responsible for making the myelin. Schmidt-Lanterman incisures occur in the compact myelin internode, while lateral loops are analogous structures found in the paranodal region adjacent to the nodes of Ranvier. (Gene Ontology, GO_0043220)
Link: http://amigo.geneontology.org/amigo/term/GO:0043220
